Liver Reperfusion Injury
Mus musculus, Rat Genome Database disease ontology annotations

Adverse functional, metabolic, or structural changes in ischemic tissues resulting from the restoration of blood flow to the liver, including swelling; hemorrhage; necrosis; and damage from free radicals.

Identifier: DOID:9002159
Synonyms: Hepatic Ischemia-Reperfusion Injury; Hepatic Reperfusion Injury; Liver Ischemia-Reperfusion Injury
Parent terms: is a Reperfusion Injury; is a Liver Injury
Evidence codes: IDA direct assay; IEP expression pattern; IMP mutant phenotype; ISO sequence orthology

Genes annotated directly (119):
- Adipoq (adiponectin, C1Q and collagen domain containing): treatment, ISO PMID:23762489
- Adm (adrenomedullin): ISO PMID:19212187 | treatment, ISO PMID:19212187
- Ager (advanced glycosylation end product-specific receptor): ISO PMID:21431875
- Aldh2 (aldehyde dehydrogenase 2, mitochondrial): treatment, IMP PMID:30671488; ISO PMID:29589772
- Atf6 (activating transcription factor 6): ameliorates, IEP PMID:34144219
- Atg13 (autophagy related 13): ameliorates, IEP PMID:34400126
- Atg16l1 (autophagy related 16 like 1): ameliorates, IEP PMID:34400126
- Atg4d (autophagy related 4D, cysteine peptidase): ameliorates, IEP PMID:34400126
- Atg7 (autophagy related 7): ameliorates, IEP PMID:34400126
- Bad (BCL2-associated agonist of cell death): ISO PMID:22647552 | treatment, ISO PMID:22847887
- Bax (BCL2-associated X protein): ISO PMID:22647552 | ameliorates, IEP PMID:34144219 | treatment, ISO PMID:21092002; ISO PMID:22847887
- Bcl2 (B cell leukemia/lymphoma 2): ameliorates, IEP PMID:34144219 | treatment, ISO PMID:21092002; ISO PMID:22847887
- Bcl2l1 (BCL2-like 1): treatment, ISO PMID:22847887
- Becn1 (beclin 1, autophagy related): ameliorates, IEP PMID:34400126
- Bid (BH3 interacting domain death agonist): ameliorates, ISO PMID:17893612
- C3 (complement component 3): treatment, ISO PMID:19854450
- Casp12 (caspase 12): treatment, ISO PMID:29428101
- Casp3 (caspase 3): ameliorates, IEP PMID:34144219
- Casp8 (caspase 8): treatment, IMP PMID:15300206; ISO PMID:23423194
- Casp9 (caspase 9): ameliorates, IEP PMID:34144219 | treatment, ISO PMID:23364428
- Ccl2 (C-C motif chemokine ligand 2): ISO PMID:9500701 | ameliorates, IEP PMID:34400126 | severity, IMP PMID:27229110 | treatment, ISO PMID:10630515
- Ccl5 (C-C motif chemokine ligand 5): severity, IDA PMID:28623253 | treatment, IMP PMID:28623253
- Ccl7 (C-C motif chemokine ligand 7): ameliorates, IEP PMID:34400126
- Ccn1 (cellular communication network factor 1): ameliorates, IMP PMID:34144219
- Ccr1 (C-C motif chemokine receptor 1): ameliorates, IEP PMID:34400126
- Ccr2 (C-C motif chemokine receptor 2): severity, IMP PMID:27229110
- Cd14 (CD14 antigen): ISO PMID:22564590
- Cd40 (CD40 antigen): treatment, ISO PMID:14741776
- Cfh (complement component factor h): ISO PMID:19212187 | treatment, ISO PMID:19212187
- Cs (citrate synthase): ISO PMID:25416448
- Cst3 (cystatin C): ameliorates, IEP PMID:34400126
- Cxcl1 (C-X-C motif chemokine ligand 1): ISO PMID:21092002 | ameliorates, IEP PMID:34400126 | treatment, ISO PMID:21092002
- Cxcl10 (C-X-C motif chemokine ligand 10): ameliorates, IEP PMID:34400126 | treatment, IMP PMID:18041715
- Cxcl2 (C-X-C motif chemokine ligand 2): ameliorates, IEP PMID:34400126
- Cxcl5 (C-X-C motif chemokine ligand 5): ameliorates, IEP PMID:34400126
- Cxcl9 (C-X-C motif chemokine ligand 9): ameliorates, IEP PMID:34400126
- Cyp1a1 (cytochrome P450, family 1, subfamily a, polypeptide 1): ISO PMID:19595018
- Ddit3 (DNA-damage inducible transcript 3): ameliorates, IEP PMID:34144219
- Eif2ak3 (eukaryotic translation initiation factor 2 alpha kinase 3): ameliorates, IEP PMID:34144219
- Elane (elastase, neutrophil expressed): ISO PMID:10588515
- Epo (erythropoietin): treatment, ISO PMID:25769561
- Epor (erythropoietin receptor): ISO PMID:25769561
- F3 (coagulation factor III, tissue factor): treatment, ISO PMID:11750579
- Fadd (Fas associated via death domain): treatment, ISO PMID:23423194
- Fas (Fas cell surface death receptor): ISO PMID:16222447; ISO PMID:17235585 | treatment, ISO PMID:18561025
- Fasl (Fas ligand): treatment, ISO PMID:18561025
- Fga (fibrinogen alpha chain): ISO PMID:23503399
- Fn1 (fibronectin 1): ISO PMID:12651615
- Gpt (glutamic pyruvic transaminase, soluble): treatment, ISO PMID:13678701; ISO PMID:22564598
- Gsk3b (glycogen synthase kinase 3 beta): treatment, ISO PMID:28807209
- Gstm1 (glutathione S-transferase, mu 1): ISO PMID:19595018
- H2ax (H2A.X variant histone): treatment, ISO PMID:23792534
- Hmgb1 (high mobility group box 1): ISO PMID:21431875; ISO PMID:22514737 | treatment, ISO PMID:24578610
- Hmox1 (heme oxygenase 1): treatment, ISO PMID:20446775
- Hp (haptoglobin): ISO PMID:17187421 | treatment, ISO PMID:21699906
- Icam1 (intercellular adhesion molecule 1): ISO PMID:8780571 | treatment, ISO PMID:7884306
- Idh2 (isocitrate dehydrogenase 2 (NADP+), mitochondrial): severity, IMP PMID:28938192
- Ikbkg (inhibitor of kappaB kinase gamma): treatment, ISO PMID:22381173
- Il10 (interleukin 10): treatment, ISO PMID:21911118
- Il18 (interleukin 18): treatment, IMP PMID:14999688; ISO PMID:25919765
- Il18bp (interleukin 18 binding protein): ISO PMID:25919765
- Il1a (interleukin 1 alpha): ISO PMID:19283466; ISO PMID:19595018 | treatment, ISO PMID:9840148
- Il1b (interleukin 1 beta): ISO PMID:21468628 | ameliorates, IEP PMID:34400126 | treatment, IEP PMID:32155285; ISO PMID:31483550
- Il1rn (interleukin 1 receptor antagonist): ISO PMID:9000676 | treatment, ISO PMID:12451245
- Il6 (interleukin 6): ameliorates, IEP PMID:34144219; IEP PMID:34400126 | treatment, IEP PMID:32155285; ISO PMID:22019745; ISO PMID:24752458; 1 more
- Ireb2 (iron responsive element binding protein 2): treatment, ISO PMID:35720183
- Irf8 (interferon regulatory factor 8): ameliorates, IMP PMID:34400126
- Itgam (integrin alpha M): exacerbates, ISO PMID:11447039 | treatment, ISO PMID:8387952
- Jak2 (Janus kinase 2): treatment, ISO PMID:22288937
- Lamp2 (lysosomal-associated membrane protein 2): ameliorates, IEP PMID:34400126
- Lbp (lipopolysaccharide binding protein): ISO PMID:12134092
- Ltc4s (leukotriene C4 synthase): ISO PMID:17397868 | treatment, ISO PMID:17194456
- Map1lc3b (microtubule-associated protein 1 light chain 3 beta): ameliorates, IEP PMID:34400126
- Map3k7 (mitogen-activated protein kinase kinase kinase 7): ameliorates, IMP PMID:30076625 | exacerbates, IEP PMID:30622220
- Mapk8 (mitogen-activated protein kinase 8): ISO PMID:11679968
- Mfn2 (mitofusin 2): ISO PMID:24898700 | treatment, ISO PMID:27363631
- Mgst2 (microsomal glutathione S-transferase 2): ISO PMID:17397868
- Mgst3 (microsomal glutathione S-transferase 3): ISO PMID:17397868
- Mir145a (microRNA 145a): ISO PMID:23166305
- Mir155 (microRNA 155): IMP PMID:28640790
- Mir210 (microRNA 210): treatment, IEP PMID:32155285
- Mir21a (microRNA 21a): ISO PMID:29187695
- Mir223 (microRNA 223): IEP PMID:19104939; IEP PMID:28646120
- Mir34a (microRNA 34a): ISO PMID:28963950
- Mmp15 (matrix metallopeptidase 15): ISO PMID:19595018
- Mmp9 (matrix metallopeptidase 9): treatment, ISO PMID:17255325
- mt-Co2 (cytochrome c oxidase II, mitochondrial): treatment, ISO PMID:22019745
- Muc1 (mucin 1, transmembrane): ISO PMID:21775928
- Muc17 (mucin 17, cell surface associated): ISO PMID:21775928
- Muc4 (mucin 4): ISO PMID:21775928
- Myd88 (myeloid differentiation primary response gene 88): treatment, ISO PMID:22019745
- Nfatc1 (nuclear factor of activated T cells, cytoplasmic, calcineurin dependent 1): IEP PMID:36092961
- Nfe2l2 (nuclear factor, erythroid derived 2, like 2): treatment, ISO PMID:22288937; ISO PMID:31952110
- Nfkbia (nuclear factor of kappa light polypeptide gene enhancer in B cells inhibitor, alpha): treatment, ISO PMID:22019745
- Nos2 (nitric oxide synthase 2, inducible): treatment, ISO PMID:22019745
- Nos3 (nitric oxide synthase 3, endothelial cell): treatment, ISO PMID:28966130
- Pf4 (platelet factor 4): exacerbates, IMP PMID:25440775
- Proc (protein C): ISO PMID:12605111 | treatment, ISO PMID:18507760
- Rab10 (RAB10, member RAS oncogene family): ameliorates, IEP PMID:34400126
- Rab8b (RAB8B, member RAS oncogene family): ameliorates, IEP PMID:34400126
- Rela (Rela proto-oncogene, NFKB subunit): treatment, ISO PMID:22019745
- Selplg (selectin, platelet (p-selectin) ligand): ameliorates, ISO PMID:16365457
- Serpinc1 (serine (or cysteine) peptidase inhibitor, clade C (antithrombin), member 1): treatment, ISO PMID:24726586; ISO PMID:8589354
- Serpine1 (serine (or cysteine) peptidase inhibitor, clade E, member 1): ISO PMID:12353078
- Serping1 (serine (or cysteine) peptidase inhibitor, clade G, member 1): treatment, ISO PMID:16367929
- Sirt1 (sirtuin 1): treatment, ISO PMID:24557422
- Slpi (secretory leukocyte peptidase inhibitor): ISO PMID:19595018
- Sod1 (superoxide dismutase 1, soluble): treatment, ISO PMID:11779401; ISO PMID:16555330
- Sod3 (superoxide dismutase 3, extracellular): treatment, ISO PMID:11779401
- Tert (telomerase reverse transcriptase): treatment, ISO PMID:19545665
- Tfpi (tissue factor pathway inhibitor): ISO PMID:9921794
- Tlr2 (toll-like receptor 2): ISO PMID:25780291 | treatment, IEP PMID:16038046; ISO PMID:25769561
- Tlr4 (toll-like receptor 4): ISO PMID:21431875; ISO PMID:23395256 | severity, IMP PMID:22797797 | treatment, IEP PMID:21693218; ISO PMID:22019745; ISO PMID:27064547
- Tnf (tumor necrosis factor): ISO PMID:10454827; ISO PMID:17164725 | treatment, IEP PMID:32155285; ISO PMID:11129814; ISO PMID:11592783; 7 more
- Tnfrsf1a (tumor necrosis factor receptor superfamily, member 1a): ISO PMID:23423194
- Tradd (TNFRSF1A-associated via death domain): treatment, ISO PMID:23423194
- Ucp2 (uncoupling protein 2 (mitochondrial, proton carrier)): ISO PMID:22195248
- Vegfa (vascular endothelial growth factor A): ISO PMID:26451003
- Xdh (xanthine dehydrogenase): treatment, ISO PMID:24768926
